# KIAA1161

Organism: Homo sapiens
Source: Enrichr library BioPlex 2017
Set type: proteins that physically interact with the named protein or belong to its complex
Resource: http://bioplex.hms.harvard.edu/

Genes (12):
SIAE, FKBP7, ASAP3, DNAJA4, ENTPD7, LYPD3, CGRRF1, DLK1, CLIP4, HSPA5, PRPF38A, CISD2
